Gene list: melanoma
Species: Homo sapiens
Database: Enrichr library DisGeNET
Set type: genes associated with a disease
Resource: https://www.disgenet.org

Genes (2451):
IL2 HLA-G MMP1 HES1 RAB4A CD80 MAFF RAB5A DRAP1 CXCL6 TRPM7 WNT2B WNT3 MIR638 CRY1 ATR RNF5 PIR MIR27B SFRP2 NEDD9 POLH MDM2 KDM6B PPARD
PWAR4 GALNT14 ERVK-18 EPOR PRKG1 APRT MAP3K1 PDGFA PSMB10 RASSF6 LIF TGM2 MT-CYB GAB2 CDK6 MRTFA XAGE1A CD3D CASC15 TBX1 CUBN MIR432 TRAF6 SLC52A2 GEM
SPRY4 FLI1 SF3B2 CIMIP1 MGRN1 TWIST1 ASAH1 LINC02218 CD58 GORASP1 PTER FAT4 TIMP3 TSPAN4 XRCC5 LGALS9 ATP7A PAGE1 MUC4 TMPRSS13 TLR2 ATG12 ANXA7 ATF6 CMTR2
FGF2 DUSP1 ICOSLG MIR26B BMAL1 GLIS2 MAGEA10 FCGR3B MIR191 CBS MAML2 MFGE8 ZFP36 RIGI PPP1R15A CPT1C GABPA SFRP1 RAG2 MIR493 GNA13 PHF20 METAP2 CCL17 CCR9
CD151 GAPDH VEGFC MGMT CCL21 RABGEF1 BCAR1 PIK3CB LPAR2 TRPM1 H4C15 ARHGEF7 HK2 WDR26 STAT2 SMARCA4 FBXW7 MICAL1 AKAP9 EPHA1 CCND3 HRAS SCT DST CMPK2
CYBB MVD CCND1 LRP8 HSPB2 APH1A ARL5B KIF22 GATA4 PIK3CD CNTRL ADA SELL PBK FOLR1 PDCD6IP JUN F2R ELP5 RBP1 GP6 FAM215A CRMP1 SLC7A5 OR2AG1
TIE1 KITLG SST PGLYRP1 PRKCD TIAM1 ILK DPH3 NCAM1 COL7A1 CASP4 CD274 HPSE COMMD1 RN7SL263P F2RL3 H2AX SRPK1 CASP6 KHDRBS2 KAT5 KIT LRPPRC KEAP1 AQP9
PPIP5K1 MAVS MIR485 MIR144 CTXND2 SCLY CLEC10A GPC3 ARID2 GAGE7 BBC3 TXN RANBP2 PHIP COX8A DOCK3 GBA2 THBS1 ITGAV CTAG2 MIR185 SEMA4D CTH MC2R ACTRT1
GNRH1 MAPK3 VDAC1 MIR767 MME MAD1L1 DNAJC15 CNKSR3 TBX2 COL4A3 BLM LSP1 FHL2 CCL3 NR4A3 SPARC ABCB6 HPS4 CCDC63 MIR143 OLIG2 PAX3 SDF4 S100A13 CDCA2
GDE1 PCDHB8 PYCR2 GPI MYDGF GNRHR MIR155 SLC4A7 SLC39A12 CHPT1 VANGL2 PRRT2 SLC29A2 AZIN2 POLN IGF2BP1 CCR7 STK4 FHIP2A H4C5 SMR3B PPARGC1B MIR30B GPAM POU3F2
TPM1 FOXM1 TIMP1 NFATC1 PLCB4 ADORA2A ALCAM RMI1 CSPG4 HLA-DQB1 DDR1 SPG7 BMP4 BBX ALDH1A1 CHN2 CSE1L EML5 KLRC4-KLRK1 UBXN11 NCR1 SRY ADRA1A SOCS2 CILK1
CXCL1 B3GAT1 RAP1B ARAF POT1 GSN GLO1 DTX3L CHRM3 CST8 SLC45A2 ODC1 STIP1 CD47 TPI1 KCNMA1 ISG20 ZNF23 AANAT COL4A1 SETDB1 XBP1P1 RANBP3 VDAC2 KCNH1
IL4I1 BRAF CDK9 SHC4 HPGDS OCM CDK15 MIR524 F10 PRSS1 HDC TMED7-TICAM2 CXCR2 RUNX1 CLOCK MIR20B LBR KIF23 TRIM24 S100A2 ORAI1 TCL1B MED1 SPATA33 TYRO3
IL20RA CXCR6 INHBE CYP1B1 ICAM1 NOS2 STIM1 SYCE1L LTBP2 DMD CHST10 MTNR1B GRM3 HLA-DOA MAGEA3 FOXP3 CAB39 GZMB ECHDC1 ERN1 MTPAP LYVE1 GSK3A ERVK-11 IRS1
SYN1 CASP8 ACVR1 NRDE2 ARG1 PLEK2 SRSF6 CCL8 CXCR4 IL15 APOE CDKAL1 FRS2 CLEC14A HLA-DRB1 MIR125A HEXIM1 MARCKSL1 CCNC PLD1 MAPK1 H4C14 DDIT3 DKK3 PLXNC1
MIR200C ECT PBX2 KLHL1 ARL2 ELP1 COL9A3 MIR340 WLS CASP9 BPIFA3 SLC35G2 GAGE12I ERAS RNF123 WNK1 HLA-DRB9 CDH11 TRPC1 CDK2 CST6 JAK1 S100B GC NAMPT
S100A1 FGF3 PLK1 STIM2 POU4F1 CRP CDH7 SYNE1 AGTR1 PTN FANCA EPHB4 DCTN6 CSTB TFAP2C ELK4 STMN1 ITGAL MAPK6 ASAP1 RIMS2 DKC1 MTA1 MAGEA6 MPG
SYF2 MIR527 TAP1 MAGED4 STK11 LRAT MIR494 MSH2 TRAF2 CD27 KCNH2 GNA11 PROX1 GAGE12G TRRAP HLA-DPB1 HSF1 ERBB4 LAMA2 IGFBP4 KCNN3 RARB TKTL1 CSNK2A1 CDC7
CGA PVR AKT2 CD70 IFNA5 PTPRK NQO2 RCVRN TRP-AGG2-6 LIFR TIMM8A IMPDH2 ACER3 MUL1 PBX1 CREM ZNF148 REG1A EBI3 IL5 ICOS H4C1 CCDC88A BRCA1 TCF4
MAGEB2 PHGDH RHOD RACK1 GCHFR ETV5 ACHE IFNA1 HDAC11 VASH1 MMP13 LAMTOR1 LAMP1 NUAK1 DLG2 RELA RBMS3 IFIT2 EHD1 RGS5 HLA-DRB6 H4C9 ALOX15 PRKDC ITGA8
CD28 KLRB1 CENPS BCR WDR11 GTSE1 IGF2R CHL1 DNAJC2 RAB27A MTG1 VEGFA TET2 MRPL49 SERPINE1 RNASE3 MAP3K5 NKX2-1 MICU1 MIR373 DHX16 DAPK2 CD276 IDUA MGAT5
PRPF6 GPBAR1 ATF4 IGF1 ALG2 SP1 EIF4EBP1 PRIMA1 PTGES LYPLA1 CDKN1C PERP CDCP1 BIRC6 TNFRSF9 MPL DHFR STING1 MEIS1 ADGRG1 SOCS3 IGHV1-12 ZHX2 FAT1 SUGCT
CBLL2 LOC101060521 TNFSF11 RASA2 MIR221 NTF4 TICAM2 CAT RASEF SPP1 HSF5 SMS CLYBL GRIK4 TLR3 CCR10 GAGE4 PRRX1 LYPD5 GPR37 TBC1D16 EGFR NID1 GAB1 ZNRD2
ITGAM MIR211 IL12B MAPK9 PSMD9 VTA1 MDM4 ENG IAPP MIR122 LARP6 TOP1 SEMA3A WDR74 WNT2 KLF4 LRIT1 FN1 ADAM15 KLK7 ETV1 ITGA2 MSH3 PDGFB RECQL4
MYC SDCBP SOS1 GHRHR ADRB3 UTRN CAPN1 PPARGC1A PDE4D ALLC IL7 RUNX1T1 TP73 MIR17HG SELE PKMYT1 ADH1A GRK2 ISG15 CDH17 MIR106A TPP1 GUSB HAS2 ECM1
SMCP S100A6 FGFR1 SDC1 REM1 MOK MIR203A PREX1 CYP27A1 ISYNA1 SGSM3 ANXA1 PLAT NCK2 GNAQ PTPA CA2 HERC2 KLRC1 FNDC3B AIRE H4C8 POU2F1 MIR193B TEAD4
CBX7 NOX5 COL11A2 MAP2K4 AKR1B10 NRP2 IL23R TFPI2 HPRT1 LEPR RAB7B CCNB1 ARL11 HAX1 PDCD1LG2 DLK1 MAPK14 COL2A1 HIKESHI CEACAM6 CCL5 MAP3K7 PDK4 DDX53 MZF1
LAMP3 PRKD3 PAG1 CYLD PIWIL1 GPR42 LINC00328 RAC1 MIR301A RARA CNTNAP5 MIR17 HPS1 SAT2 FOXD3 NRK FGF18 GLI2 NOG DHCR24 NAA10 SPHKAP MAGEC1 RASSF2 APLF
MNAT1 TERF1 AAAS SAMMSON EGF SMC1A ETV4 AMACR SUB1 KIF7 TTK TGFBR2 IL24 GRM1 B2M TRPM2 MAGEE1 DBF4 ID1 MIR532 OSM DDIT4L TM4SF1 PLXNB1 IRF1
FST CEACAM1 MIR214 DNMT3A KMT2A ASIP IDH1 PRKCI MCM3 WFDC1 FRZB DENR CDK16 MAP2K6 ABCB1 NUS1 CA9 NF1 CXCL5 LRP1 B4GALNT1 MERTK WDR1 CTAG1A SERPINB9
AGT GHR IL20RB HOXA11 PRMT5 F3 IL17C IL1A GPR166P MAP2K1 HOXA9 XRCC6 PWAR1 GRK6 IL21 MLH1 GRK7 FBRSL1 CEP350 MAPK12 PCBP4 PRTN3 TNFRSF19 RPS27 LY75
PITX1 EDN1 EEF1A2 KIF20A IGFBP7 TGFA MIR148B CTPP GADL1 ATM FZD7 SPRY2 RAB6B PAPPA CXCL8 SOX4 PTPRO STAG2 TP53I3 RBM45 HSP90B1 PEBP1 NBN MRPL41 USP13
ERVW-1 CCKBR RPL17 AR CUX1 MIR19B1 TSGA10 IL12A TSPY1 CA13 MLLT10 IL32 DCT PRSS55 MAGED4B GIPC2 EDEM1 NCOA6 PLA2G4A OPN1LW CROT CUL1 DSG2 ABCG5 IRF8
CDCA5 SPANXC HSPG2 TLR1 CD34 LGR6 AMFR IFNAR1 FOXQ1 ITGA4 ZDHHC2 KRAS SLC9A1 SSTR4 CASP2 HLA-B BZW1 NT5C2 SIRT2 KIR3DL1 APOH CDC42 COPS5 ADAM29 DAB2IP
TRPC7 PRKCA ALOX5 STN1 TPT1 STAT6 IKBKB NEU1 RPP38 RRM2B RUNX2 P2RY13 AIMP1 ADRB2 RRM2 HDAC9 MIR3151 RMC1 EIF1AD UCN MDH2 GTF2B LGALS7B SNW1 SLCO6A1
CPPED1 NME1-NME2 IL18 EGR1 DSC1 YWHAZP5 CFDP1 ANXA2 GAL SETD2 PAK1 AGER F2RL1 TF USP5 NRP1 CIB1 ANKRD11 FLT1 MIR370 PIDD1 CSNK1A1 SOX10 CSAD CDKN1B
MIR375 ERCC3 CXCR3 SNRPD1 ALPI AKT1 BRD4 CDH2 ACVR1B RASA1 FTL SMAD4 FAIM2 LZTS1 BGLAP VCP PRDM2 CDX2 GSK3B BCL2L1 RTL10 PPARG KCNK9 RHEB TRIM28
SMARCA1 MIF TRBV20OR9-2 IL9 MIR15B XAF1 PSMD7 PRDX6 LGALS7 ARHGEF2 MT-CO1 CD9 MRPL28 BID HLA-DRB4 PHB1 HAVCR2 MIR1908 ALDH1A3 TSPYL4 AAMP GJA1 CCL16 IL3 FKBP5
ABCB8 CD46 GNAZ AKT1S1 CDC25C NR1I2 TNFSF14 BRCA2 MTCO2P12 ANPEP INPP5E MPST PHLDA1 PRDX2 PRKACG PNPLA2 XPC TNS4 RBPJP4 SLC38A2 NHERF1 CD40 ZNF438 IGFBP2 MTDH
RB1 LAT FGF1 ANTXR1 NOS3 LAMTOR2 MARCKS TXNRD1 XBP1 SNCA REC8 CREBBP ACE RASD1 MKI67 REXO6P FSCN2 GAGE5 TINF2 AKT3 NDN IL6R THY1 TYMP ERVK-12
CDR3 PBRM1 PRB2 SCNN1D ADAMTS20 ID4 ACTN4 BAP1 GPX4 DSP AEBP1 RFX6 BCL2A1 YBX1 VTCN1 SCFV ABCC2 LPAR5 FAS MTX1 EPHA2 LPAR3 OCA2 TFRC CCN2
FOXO4 BIRC2 LRP1B UMOD TERT NT5DC1 IGF2 TRIM63 CSMD2 CXCR1 MIR199A2 MIR182 MIR20A H2AZ1 NPR1 EIF4G2 MX2 LMO1 PALB2 ALDH18A1 LGALS3 TTC12 NSMCE3 DRG1 GLS
TFAP2B PLEKHA5 REST TMSB4X U2AF2 CD3E LINC-PINT CRYBG1 PARK7 ARPC1B CD163L1 LAMC2 CTNNBL1 GPR143 NSMAF IDH2 RNASE1 CASR F2 PRUNE2 MXI1 SRGAP2 TNFRSF10D LTA FOSL1
EZH2 APOBEC3B EFNA1 RNASET2 E2F3 CAMLG ABCD1 MAP2K7 FAM3C RALGDS UNC5C MRGPRX3 F9 EPO CMPK1 PIK3CG HOXC13 FLT3LG RNF125 MIR24-1 IFN1@ EIF3F NFATC2 MED23 HSD17B6
NR4A1 GPS2 CXCL2 HSPB3 MIR200B MNT NRCAM SDHD MLKL THBD E2F1 CYP24A1 CSGALNACT1 MC1R ADAM9 RND3 NTF3 CASP10 RCAN1 CCS ERCC1 PFKFB4 ADAMTS18 ROS1 PRNP
VCL UPK1B MIR33A RMDN2 MLXIP DNAJB6 ROR2 NT5E MRC1 DPP4 FLNB PTPRC HMGB1 SPRY4-IT1 NFKBIE IL13 GAGE1 SRF MXD1 EPB41 NGFR C19orf48P RPS6 C11orf68 MATN1
PCDH1 PRKCE PANX1 EBF1 FERMT3 ADAM17 NDUFS3 ARMC9 RPL23A MTSS1 PTK2B HMGA2 MCM3AP FANCB HMGCL PFKFB3 SLN PRDX5 MMRN1 NOTCH3 ILKAP RYR2 ESRP1 IBSP BAD
TP63 RHAG YES1 SMARCA2 CTSL INCENP SYT4 CISH MAGEA12 TP53 IL4 BECN1 EP300 NXF1 MIA2 BPTF MUTYH NDUFB9 ELAVL1 CNOT9 PLAUR G6PD STS TBC1D9 CPOX
EPHA4 NME2 PSMB9 FGFR4 ABCA1 NCR3LG1 PPP1R2C MIR488 EPAS1 AFG3L1P LLGL1 FCN2 DGKA STARD13 MGP GPHA2 LGALS1 CD86 TREX1 HLA-E NGLY1 POLR3E HPR FLNA CARM1
LRP2 CTNNB1 EDNRB ERVK-2 TNFRSF10C PDSS2 HSPA1A CYP27B1 AHSA1 AIMP2 BRMS1 DECR1 MSN NODAL ASS1 ING1 PAGE4 EWSR1 SLC25A16 UBD PLXNA4 FOXO3 USP6NL HTC2 MIR31
TCF7L2 LPL LEF1 SNIP1 MCM8 BMI1 SHOC2 FUT8 CRTC1 SERPINB5 SMPD1 ING4 MIR146A GAS1 CIITA OXER1 SERPINF1 ROR1 PKD2L1 GSTP1 SIGLEC7 IL6 CTAG1B CD160 DCD
ROBO3 IL22 SAGE1 GPRC6A ANXA9 GAL3ST1 DDX43 TSPAN8 DSG1 GAGE12F GAS7 A2M TCF12 MSX2 AQP1 NCR2 HEATR6 MCL1 TGFBR1 MIR199A1 JAK2 NOS1 MIR106B RAB5B TAFAZZIN
NFKBIA TNNC1 ATF3 ADORA2B PKLR NR0B2 PKN1 BAGE IRF3 FXYD5 DSCR8 GPAT2 HGFAC MAGI2 KLRK1 HDAC1 POMC TRPM8 LDLR CRH MIR200A CCR5 NXT1 SLC25A45 CD81
CNN1 RET NCOA3 IL18R1 PTPRF HSPH1 RNH1 PRF1 IL19 VN1R17P RXRA TOP3A CASP1 MIR150 LIN7C SLC2A1 TNFRSF12A KDR UGT2B10 RASSF7 SULT4A1 NRAS CDK2AP2 PAX4 CLPTM1L
PTK7 CTBP1 NLRP1 IGKV1D-43 GAS5 NF2 SKIL PDCD6 CD248 SIRT1 MSMB BNIP3 MIR222 CERS2 RAB7A GNE MYO5A CD200 HSP90AA1 BCL2L11 SLC2A4RG HDAC2 BAK1 IL17A BIN1
INPP4B POMGNT1 NUDT1 TNFRSF18 TSACC EPHA3 DEPTOR TNFRSF10A MIR374B FCRLA EDN3 NPAP1 TMSB10 ING2 TACR3 EXO1 CD68 RIPK1 S100A9 BRS3 TFCP2 CDC50B IL9R MT1A NTRK2
CIP2A ARF6 SPZ1 DSTN HDGF DKK2 TAS2R60 PTBP2 FBH1 MCAM NOTCH4 MAGT1 CDKN2A WNT1 SPANXB1 HSPB1 NQO1 TMEM132B ANXA5 SLPI GNG2 RNF2 DLL1 H4C13 MPEG1
ZNF35 ST13 TNMD MIR599 JUND RESF1 MAGEA1 NCAPG BCL2 MSH6 ELP6 TBP ODAM ILF3-DT ALK ERBB3 PCSK9 PAX6 SAC3D1 GRK1 SSX4B PSMB6 MRI1 TFAP2A MAP2
FLOT2 ESPN MIR216B RPSA NR1H2 EPHX3 IL1RAPL1 KIF2C RPL8 ADAM7 IL25 DIDO1 TBX5 IFNL3 MAGED1 MIR302A PCGF2 MIR15A SPANXA1 CTSB UPK3B PLG MIR377 ARMH1 HCLS1
IL27 LOC110806263 SLC33A1 HNRNPK GLI1 MIR29C CALM2 COL6A3 NPC2 CTSD DHODH SYK SHC1 PAK2 OGG1 MIR210 AICDA ESCO1 PAEP RMDN1 KLF6 TGFB2 RAF1 TMED7 TRBV20-1
CHEK1 CD19 NCOA1 VDR ZNF654 CCL7 PARP1 ACKR3 SIAH2 PRKAA1 HLA-C MAML1 HTRA2 FUT4 MIR506 FBXO4 SHH MAGED2 SRC PTPN11 RING1 MST1 PEPD CDK11A CXADRP1
LOC105369230 TNF RASSF10 MUC1 CCL2 TSC2 MT-CO2 EVI5 SLC25A3 JAM3 DKK1 RAI1 PSIP1 POLDIP2 GADD45A LY75-CD302 GBP5 SEMA3E IL2RG RHO NTRK3 GPLD1 DNAJC1 SEPTIN4 CKS1BP7
IGFBP3 CTTN PTPRU MRGPRX4 TGFBI VCAN DCLRE1C LUZP4 MTOR CTLA4 MAP3K14 KTWS GJB2 CENPE TSC1 APAF1 GYPA ZNF831 MIR145 FOSB CKS1B FAP MED27 AQP3 DDX46
DIABLO EBNA1BP2 COL4A2 RALY TEK MYH7B PRMT6 SF3B6 HOXB13 TACSTD2 GNAS PCLAF PGF PTGS1 CLDN11 PDK1 ZYX CD36 SNAI1 PAWR IRF9 DDX11 ATRX MAP2K2 RARRES2
RAB8A DHDDS FUT5 BHLHE40 LINC01194 MAGEL2 FCRL1 HNF4A VPS41 NDUFS7 LCP1 SSX4 PTGDS AXIN2 WRN DRD2 PROM1 RAX CDH1 LOC100507703 CXXC5 SEC14L2 MIR149 MIR205 TJP1
DNMT3B DOCK10 C20orf181 CD37 CCL25 VGLL2 GABRE ABCG2 RPP14 ITK IGSF8 PPP1R1A CXCL10 PPP1R14B WDR46 OXNAD1 SNAI2 NOX1 PHLPP1 CDK1 PPRC1 MIR34B IRS4 EDNRA MMP8
NMI ITGA9 CDKN2D TXNIP ARR3 IFNA2 POSTN DNAH17 ERVK-20 DAXX RICTOR SERPINA13P PXN VCAM1 MFAP1 KDM5B KIR2DS4 KCNH5 CRIPTO MIR134 KIF5B EDA CAMKMT PAX2 PHF19
BRD2 NR1I3 LUM RREB1 BSG CASZ1 IL17D PTCH1 TP53INP1 SAT1 CSK GNMT SLC26A1 NUDT6 FBXW11 ST6GALNAC2 DENND2D SLFN5 PRDX1 MAP3K8 ATG7 RASGRP3 ABL1 SOX18 GSTM2
EPHB2 SEMA6A IFNA13 PGR CRYZ XRCC1 LINC00518 BIRC7 PTPN6 FABP7 TNFSF4 FES CD44 RHOA TGFB1 ACP5 PIK3CA IQCH TRIM13 VTN FASLG ST3GAL4 PDGFRA HAS1 STX17
PDE5A DUSP14 MTAP PGC CTNNAL1 EPHB6 CD74 XPO1 PEG3 IL27RA PAX9 TAC1 TAGLN PRKCB DNMT1 CSF2 TSPY10 RYBP SHCBP1 CR1 UBR4 FTO MIR223 PSD4 GEMIN4
MMP14 ADAM6 ANG SGK3 PNPT1 MBTPS1 ITGB1 CDKN2C AMIGO2 CAV1 TFEB UCHL1 ARL6IP5 EIF2AK4 CLNS1A VASP LPAR1 TERF2IP CEACAM5 PRKN BIRC5 TRIM27 CDKN2B-AS1 SDC2 SPHK1
FDFT1 HCL2 HOXB7 PTTG1 POU5F1 NES COX5A MCM2 ARRB1 KRIT1 PTP4A3 GNG10 ASCC1 DDX3X WT1 SLC39A6 PDCD1 SBF1 RNF19A MIR1246 CASP7 PDGFRB XRCC3 SPINT2 MIR18B
CDK5R1 PCK2 RAB1B GPNMB SCG2 OAS1 LGMN DYNLL2 PTGS2 LOX MIB1 MLANA ART1 CTNND1 CALM1 MYOM2 RAC2 GSDME ARF3 IL1RN IFIH1 MC4R WNT3A ERVW-4 DUSP6
PDPK1 CTCFL CMIP CDK10 BGN PPP1R13L TSPY3 IL2RB HS3ST5 MITF LTBR CNNM1 CA8 CEBPB NR4A2 TIPARP AGO2 CASP3 ARC TCHP CD8A GHRH SERPINB1 IFNA17 TLK1
PIGU HINT1 ITGA2B XAGE1B FKBP4 TP53INP2 PPP1R3B TNFRSF11A IL23A SSX2 DEK ASCL1 MIR3201 NEURL1 GDF15 CTSK NME1 CAPN3 ARL6IP1 PTEN LDHA LYPLA2 PXDN CDKN3 FLT4
NUCLEOLIN TERC SET MS4A1 LXN BATF2 TTC4 SOCS1 ANKRD36B MIR376C H4C16 SKI XPA CRK TWSG1 RTN4R RALBP1 ROPN1B ATP2C1 CREB1 ATF1 TYR SLURP1 STC1 SSX2B
KNL1 RANGAP1 ABCC3 EEF1A1 MAGEA2B AFAP1L2 CSF3 FABP3 TNS1 SMUG1 FSCN1 PDP2 MIRLET7B ROCK1 HRH2 BANP NACC1 LMLN TRP-AGG2-5 CITED1 LANCL1 MAPK8 UBE2I AD12 CRYGC
TM9SF4 CCDC8 IFNB1 PIWIL4 CUL3 ARNT IL11 ERBB2 MRGPRX1 GSTK1 SLC22A3 NAV3 NDRG1 CHEK2 MIR98 CTHRC1 CNMD TNFRSF1B BRMS1L EIF1AX MMP7 NPPA MIR29A HOTAIR LIG4
NIBAN2 TPCN2 FCGR2B SOD2 EDIL3 JAG1 PLEKHM2 NOTCH1 OS9 CALM3 DIP TIMP2 IFNG RHOC SFPQ RHOB SF1 JAK3 CDK8 NELL1 HSPA4 VWF CDKN1A ATP2A3 SRRM2
MIR451A FCGR3A COMMD3-BMI1 EIF5A2 CDK4 DCBLD1 ZEB1 CD59 H4C6 ANKK1 RTEL1 MELTF TTN NUAK2 TSPY4 AP2A1 PMAIP1 RIPK3 SLC17A5 MAP3K9 CDH13 MIR219A1 NLRP2 CHD5 PIWIL3
HOXC11 BCL3 IDO1 MIR126 DDB2 SNORD10 L1CAM KLK3 ENPP2 SLC12A9 CDK11B ABCA4 MMP9 PRKAB1 TAL1 STAT5B CACYBP FOLR2 VSX2 THBS2 ITGB3 MIR337 H4C12 PDZK1IP1 NR5A2
NR5A1 SPAM1 ENTPD2 SLC25A4 PLAAT4 LTBP3 APEX1 STAT3 RBM14-RBM4 HSPA8 KCNH4 PTX3 SS18L1 CAMK2B DBA2 NRG1 FOXO1 WIF1 MIR137 SKP2 BRCA3 PRKAA2 TYRP1 CDC123 SOX2
ACD HAS3 GABRA3 MMP2 TSHR ACTB CDH3 MMP3 SMAD3 VIM CCR4 TACR1 SAI1 RASGRF1 MEN1 MIR195 PDE4C BMP7 FOS KANK2 MYD88 GPR151 DCC MIR206 PRSS23
SH3KBP1 FGF13 TUBA1B PPP2R1A SDS ABCC1 CD63 ENTPD1 CDCA4 SMARCB1 GIT1 DIAPH1 MYH2 FPR2 SLC15A2 ZBTB16 FADD IGF1R ERCC5 TCF21 MMP12 MIA3 SSX1 FGFR3 CFLAR
SMAD2 CTNNBIP1 KRT7 TGFB3 AIM2 SLC35G1 ABCB5 ANXA6 INPP5K AGFG1 NAT10 FBLN1 MAGEH1 LEP CD6 SF3B1 AOC3 PIP4K2A TAP2 ASF1A PNP ESR1 SERPINB2 PMEL EIF2AK2
BCL10 RASSF1 LTBP4 ROBO1 H4C4 SMAD7 IFI30 DLEC1 MYB MOS H4C2 FOXN1 LVRN TEAD1 STAT1 BIRC3 ATN1 FGFR2 HSPA5 RAP1A TBK1 PSMD2 PAQR3 QPCT WWP2
GMPR LASP1 IRF4 ELAVL2 EFS HTRA1 ING3 EPCAM ADRA2B MAGEA2 HIF1A EFNA5 TYMS DBNDD1 NEU3 PNO1 MIR10B TNFRSF1A LIMD2 SNORD71 PLA2G2A IRAK3 PECAM1 AURKB FASN
CDK5RAP1 GRIN2A PSMD6 ULBP2 SYBU TNFRSF4 AXIN1 REG3A APP P3H2 TNFSF10 PEG10 CLU GFRA1 EGLN1 CSMD1 RGS1 WNT5A DCN ERVK-22 RGCC ATP2B4 TRH DMBT1 SLC6A11
TFPI GOPC PPP6C CSTA EIF4E ACVRL1 FZD4 CCN1 CDH5 ROCK2 PTHLH USO1 TFG IFNAR2 CRISP2 RAB40B TCEA1 UGCG EEF2 LOC102723996 ITGA5 S100A4 RMDN3 MIA AXL
H4C11 MIB2 BTRC GRAP2 LIN28B MAU2 TRIM16 GDNF SOX5 UCP2 RPS3 BAX IRF5 ERCC2 HLA-F PRKAR1A CMM TNC TLR9 AHR CANX BDNF SNAI3 PTK2 SDC4
HHAT TERF2 YAP1 RPL36A PPARA RHCE MIR374A PYCARD HOXD3 HSPB8 IL10 DICER1 KIDINS220 ITGAX ABCA12 ATP12A CP WEE1 CXCL9 RASSF8 TINAGL1 PRAME TNFRSF8 H4C3 CYP2R1
RIN1 FLACC1 PRDM16 RAP2B VWA5A CCN3 ITGB2 ALDH7A1 GPR18 ARHGAP24 ARHGAP35 ENO1 HMOX1 PTPRD KHSRP PLXND1 HTATIP2 HLA-DQA1 NPAS2 RUNX3 KL YY1AP1 NGF HOXD9 CETN1
KRT20 GLB1 C1QB PLA2G6 HP ERCC4 SPANXA2 XIAP SKAP2 CD226 MMP17 BCAP31 SUZ12 AIFM1 CRYGEP PRKCZ GSTT1 TRAPPC1 RAPGEF3 TAPBP HOXD12 JUNB EML2 EBP DIO3
INTS2 PREX2 TSPO IL6ST LAMB2 PAM ELN RAPGEF5 MAGEB1 USF1 ABCC8 PTBP1 IFI27 PDIK1L MET ZEB2 SOX9 HGF UGT2B15 KISS1 HOXA1 CD163 DNM1L LPIN2 CLPTM1
RAB38 ADAR BCL6 ATF2 RTL1 IL1B OPRM1 ASMT RAG1 PCNA YY1 TMIGD2 NFKB1 BRIP1 HSPA1B NPNT PDIA3 MIR4435-2HG CXCL12 SEMA7A RAP1GAP TNFRSF10B CLN3 SOAT1 TRIB2
GPX3 MIR34A DELEC1 MAGEC2 TLR4 KISS1R ERRFI1 ANGPTL1 NTRK1 BAG4 SPEN HLA-A CD83 NLRP3 MICA PLEK KIR2DS1 CDKN2B AURKA HSPD1 IL2RA NONO IGF2BP3 MIR455 MIR21
SIPA1 MYO1B SYT1 SPATA2 ADAM10 CD40LG BST2 CXADR ARHGEF17 PGR-AS1 RANBP1 EGR3 CALR USP39 MSC PDGFC HNRNPD LONP1 NFE2L2 HEIH BUB1B RABEPK ZNHIT2 NR2C2 HDAC6
NOX4 TBX3 MYCN POTEF RBM14 DEF8 ATG5 MIR452 SLC5A5 MYO7A APC SSX5 PLAU CD82 UQCRFS1 GJA8 FOSL2 SLC1A5 NDUFS6 ETS1 DNER HDAC3 JAKMIP2 MARK2 P2RX7
GSTM1
